# GSKIP

Organism: Homo sapiens
Source: Harmonizome dataset Pathway Commons Protein-Protein Interactions
Set type: interacting protein
Association: protein-protein associations from low-throughput or high-throughput protein-protein interaction data
Measurement: association by data aggregation

GSK3B interacting protein. This gene encodes a protein that is involved as a negative regulator of GSK3-beta in the Wnt signaling pathway. The encoded protein may play a role in the retinoic acid signaling pathway by regulating the functional interactions between GSK3-beta, beta-catenin and cyclin D1, and it regulates the beta-catenin/N-cadherin pool. The encoded protein contains a GSK3-beta interacting domain (GID) in its C-terminus, which is similar to the GID of Axin. The protein also contains an evolutionarily conserved RII-binding domain, which facilitates binding with protein kinase-A and GSK3-beta, enabling its role as an A-kinase anchoring protein. Alternatively spliced transcript variants have been observed for this gene. [provided by RefSeq, Dec 2012] (NCBI Entrez Gene Database, 51527)

Genes (23):
AKAP11, AKAP9, APC, AXIN1, AXIN2, BAG3, CLASP2, CTNNB1, DYNLL1, EPB41L3, EXT2, FRAT1, FRAT2, GSK3A, GSK3B, PEX19, PPP1CA, PPP1R2, PRKACA, PRKAR1A, PRUNE1, PSMD1, SMYD2

Link: http://www.ncbi.nlm.nih.gov/gene/51527
